P7.pp
Caenorhabditis elegans, Alliance of Genome Resources curated wild-type expression

cell, posterior descendent of P7.p

Identifier: WBbt:0006984
Parent terms: is a post-embryonic cell

Genes expressed here (34):
- lin-25 (Protein lin-25): (Nematoda Life Stage, immunohistochemistry) PMID:9806929
- mir-84 (ncRNA): (Nematoda Life Stage, in situ reporter) PMID:15766527
- mab-5 (Homeobox protein mab-5): (Nematoda Life Stage, immunohistochemistry) PMID:8103754
- let-765 (Protein strawberry notch homolog): (Nematoda Life Stage, in situ reporter) PMID:20230814
- vang-1 (Vang-like protein): (Nematoda Life Stage, in situ reporter) PMID:18724937
- eps-8 (SAM domain-containing protein;SH3 domain-containing protein): (Nematoda Life Stage, immunohistochemistry) PMID:16688213; (Nematoda Life Stage, in situ reporter) PMID:16688213
- eor-2 (EOR-2): (Nematoda Life Stage, in situ reporter) PMID:12130541
- plx-1 (Sema domain-containing protein): (Nematoda Life Stage, in situ reporter) PMID:11959816; (Nematoda Life Stage, in situ reporter) PMID:15936335
- ceh-20 (Homeobox protein ceh-20): (Nematoda Life Stage, in situ reporter) PMID:17084835
- sel-2 (Putative neurobeachin homolog): (Nematoda Life Stage, in situ reporter) PMID:17215302
- nlp-26 (Neuropeptide-Like Protein): (L2 larva Ce, in situ reporter) PMID:32439759; (L3 larva Ce, in situ reporter) PMID:32439759
- alx-1 (Apoptosis-linked gene 2-interacting protein X 1): (Nematoda Life Stage, in situ reporter) PMID:16236769
- daf-12 (Nuclear hormone receptor HR3;Nuclear hormone receptor family member daf-12): (Nematoda Life Stage, in situ reporter) PMID:10859169
- ect-2 (Protein ECT2): (Nematoda Life Stage, in situ reporter) PMID:16170304
- dab-1 (PID domain-containing protein): (Nematoda Life Stage, in situ reporter) PMID:14630941
- mom-2 (Protein mom-2): (Nematoda Life Stage, in situ reporter) PMID:16930586
- mir-61 (ncRNA): (Nematoda Life Stage, in situ reporter) PMID:19235721; (Nematoda Life Stage, in situ reporter) PMID:16239437
- lin-12 (lin-12/Notch intracellular domain): (Nematoda Life Stage, in situ reporter) PMID:9671583; (Nematoda Life Stage, in situ reporter) PMID:8647389
- eor-1 (C2H2-type domain-containing protein;Zinc finger protein): (Nematoda Life Stage, in situ reporter) PMID:12130541
- cdf-1 (Cation diffusion facilitator family protein 1;Zinc transporter 1): (Nematoda Life Stage, in situ reporter) PMID:12015965
- cki-2 (Cyclin-dependent kinase inhibitor domain-containing protein): (Nematoda Life Stage, in situ reporter) PMID:19597327
- lst-5 (C2H2-type domain-containing protein): (Nematoda Life Stage, in situ reporter) PMID:28041904
- sys-1 (Beta-catenin homolog sys-1): (Nematoda Life Stage, in situ reporter) PMID:18724937
- smp-1 (Sema domain-containing protein;Semaphorin-1A): (Nematoda Life Stage, in situ reporter) PMID:15936335
- cwn-2 (Protein Wnt-2): (Nematoda Life Stage, in situ reporter) PMID:16930586
- dep-1 (Receptor-type tyrosine-protein phosphatase dep-1): (Nematoda Life Stage, in situ reporter) PMID:15901674
- sur-2 (Mediator of RNA polymerase II transcription subunit 23): (Nematoda Life Stage, in situ reporter) PMID:7557379
- pop-1 (Protein pop-1): (Nematoda Life Stage, immunohistochemistry) PMID:15649465
- dre-1 (F-box domain-containing protein;F-box protein dre-1): (Nematoda Life Stage, in situ reporter) PMID:17336909
- vav-1 (Protein vav;Protein vav-1): (Nematoda Life Stage, in situ reporter) PMID:16239437
- egl-17 (uncharacterized protein): (Nematoda Life Stage, in situ reporter) PMID:9463355
- egl-18 (Putative transcription factor egl-18): (Nematoda Life Stage, in situ reporter) PMID:14975731; (Nematoda Life Stage, in situ reporter) PMID:12399309
- lin-36 (Protein lin-36): (Nematoda Life Stage, in situ reporter) PMID:10393123
- ddb-1 (DNA damage-binding protein 1): (Nematoda Life Stage, in situ reporter) PMID:17145765
